central pontine myelinolysis
Homo sapiens, Alliance of Genome Resources disease annotations

A demyelination disease that is characterized by severe damage to the myelin sheath of the pons' nerve cells and has symptom acute paralysis, has symptom dysphagia, and has symptom dysarthria.

Identifier: DOID:636
Synonyms: central pontine myelinoclasis; extrapontine myelinoclases; extrapontine myelinoclasis; extrapontine myelinolysis; osmotic demyelination syndrome
Parent terms: is a demyelinating disease; is a Metabolic Brain Diseases
Evidence codes: IEP expression pattern

Associated genes (2):
- AQP1 (aquaporin 1 (Colton blood group)): marker, IEP PMID:24252214
- AQP4 (aquaporin 4): marker, IEP PMID:24252214
